# GOBP_ACIDIC_AMINO_ACID_TRANSPORT

Organism: Homo sapiens
Source: MSigDB 2026.2.Hs, GO biological process

acidic amino acid transport

Members (63):
ABAT, ADORA1, ADORA2A, ARL6IP1, ARL6IP5, ATP1A2, AVP, AVPR1A, BEST1, DTNBP1, GABBR1, GIPC1, GJA1, GRM2, GRM7, ITGB1, KCNK1, KCNK2, KMO, LRRC8A, LRRC8B, LRRC8C, LRRC8D, LRRC8E, NHERF1,
NPY5R, NTSR1, PER2, PRAF2, RAB3GAP1, SLC12A2, SLC17A6, SLC17A7, SLC17A8, SLC1A1, SLC1A2, SLC1A3, SLC1A4, SLC1A5, SLC1A6, SLC1A7, SLC25A12, SLC25A13, SLC25A18, SLC25A22, SLC32A1, SLC38A2, SLC38A6, SLC3A1, SLC6A1,
SLC6A13, SLC6A6, SLC7A11, SLC7A13, SLC7A14, STXBP1, SYT4, TNF, TTYH1, TTYH2, TTYH3, UCP2, VPS54

Exact source: GO:0015800
